microRNA set: NONMMUG026376
Species: Mus musculus
Database: miEAA, NPInter mature

microRNAs (1):
- mmu-miR-382-5p
